sulfur amino acid biosynthetic process
Aspergillus nidulans FGSC A4, Gene Ontology annotations

The chemical reactions and pathways resulting in the formation of amino acids containing sulfur.

Identifier: GO:0000097
Synonyms: sulfur amino acid anabolism; sulfur amino acid biosynthesis; sulfur amino acid formation; sulfur amino acid synthesis; sulphur amino acid biosynthesis; sulphur amino acid biosynthetic process
Parent terms: is a sulfur amino acid metabolic process; is a sulfur compound biosynthetic process; is a carboxylic acid biosynthetic process
Child terms with annotated genes: L-cysteine biosynthetic process (7); ergothioneine biosynthetic process (1); L-methionine biosynthetic process (10); L-homocysteine biosynthetic process (1)
Aspect: biological process
Evidence codes: IEA electronic annotation

Genes annotated directly (1):
- ANIA_07600 (sulfite reductase (NADPH) subunit beta): involved in, IEA

Further genes annotated to more specific terms (17):
ANIA_01446, ANIA_05883, AN2882, ANIA_05820, ANIA_02042, ANIA_04443, ANIA_06648, cysB, cysF, ANIA_07113, cysD, metG, metE, ANIA_06227, cysA, ANIA_08215, ANIA_04793
